closure of optic fissure
Bos taurus, Gene Ontology annotations

The closure of the temporary ventral gap in the optic cup that contributes to its shaping.

Identifier: GO:0061386
Parent terms: is a morphogenesis of an epithelial sheet; part of optic cup morphogenesis involved in camera-type eye development
Aspect: biological process
Evidence codes: ISS sequence or structural similarity

Genes annotated directly (1):
- PHACTR4 (phosphatase and actin regulator 4): involved in, ISS
